# FMN adenylyltransferase activity (GO:0003919)

Organism: Homo sapiens
Source: miEAA, GO Annotations indirect mature

microRNAs (4):
- hsa-miR-320a-3p
- hsa-miR-98-5p
- hsa-miR-877-3p
- hsa-let-7b-5p
